Burn-McKeown syndrome
Homo sapiens, Alliance of Genome Resources disease annotations

A syndrome that is characterized by bilateral choanal atresia, cranio-facial dysmorphism, hearing loss, heart abnormalities, and short stature.

Identifier: DOID:0080695
Synonyms: bilateral choanal atresia, cardiac defects, deafness, and dysmorphic appearance; BMKS; choanal atresia - deafness - cardiac defects - dysmorphism syndrome; CHOANAL ATRESIA-HEARING LOSS-CARDIAC DEFECTS-CRANIOFACIAL DYSMORPHISM SYNDROME; TXNL4A-RELATED CONDITION
Parent terms: is a syndrome; is a Oculootofacial Dysplasia; is a Facies; is a Deafness; is a choanal atresia
Evidence codes: IAGP association of genotype and phenotype; IEA electronic annotation

Associated genes (1):
- TXNL4A (thioredoxin like 4A): implicated, IAGP PMID:25434003; IAGP PMID:28905882; IAGP | implicated via orthology, IEA based on DIB1 (Sce)
